Organism: Xenopus laevis
Source: Gene Ontology annotations
Aspect: molecular function
Evidence codes: IEA electronic annotation; ISS sequence or structural similarity

Genes annotated directly (3):
- dmc1.L (DNA meiotic recombinase 1 L homeolog): enables, IEA
- rad51.S (RAD51 recombinase S homeolog): enables, IEA; ISS
- rad51.L (RAD51 recombinase L homeolog): enables, IEA; ISS

GO term: DNA strand exchange activity
Catalysis of the identification and base-pairing of homologous sequences between single-stranded DNA and double-stranded DNA.
Identifier: GO:0000150
Synonyms: recombinase activity
Parent terms: is a catalytic activity, acting on DNA
